Organism: Caenorhabditis elegans
Source: WormBase anatomy annotations

Genes expressed here (4):
- elt-6 (Transcription factor elt-6): WBPaper00004833
- egl-18 (Putative transcription factor egl-18): WBPaper00004833
- ten-1 (EGF-like domain-containing protein;Teneurin-1;Tox-GHH domain-containing protein): WBPaper00025239
- hcp-3 (Histone H3-like centromeric protein hcp-3): uncertain, WBPaper00005281

Genes expressed here: enriched, WBPaper00061340 (299):
AH9.3, alr-1, amx-1, aph-2, aqp-12, ari-1.4, arl-3, arl-6, arrd-1, arrd-4, atg-10, attf-2, B0035.21, B0205.8, B0432.9, bam-2, bbs-1, bbs-2, bbs-4, bbs-5, bbs-9, bra-1, brd-1, C01G12.16, C03C10.2,
C03C10.5, C04A11.2, C06E1.1, C06E2.1, C06E7.4, C17B7.9, C17E4.1, C17E4.19, C17E4.2, C17H11.2, C18D11.7, C23F12.4, C24H12.1, C33A12.4, C40A11.6, C43H6.6, C44B11.1, C45G7.4, C49F5.5, C54G6.2, capg-2, cav-1, ccep-135, ccep-290, ccep-97,
ccpp-1, cdk-1, cec-5, cec-8, ced-3, ceh-37, ceh-57, ceh-90, cey-4, che-10, che-11, che-13, che-2, cnnm-1, ctf-8, cutl-29, cyk-4, daf-10, daf-16, daf-19, daf-41, daf-7, dgk-1, div-1, dnj-7,
dpy-27, dro-1, dyf-1, dyf-11, dyf-13, dyf-2, dyf-3, dyf-5, dyf-7, dylt-2, egl-1, egl-46, ensa-1, erh-2, F08C6.5, F09G2.8, F13E9.11, F16B4.7, F28H1.1, F33E2.5, F33H2.3, F36H9.7, F38B7.3, F42H11.1, F44E5.4,
F44E5.5, F46H5.3, F46H5.5, F48E3.6, F48E3.9, F49B2.9, F53G12.4, F54D5.5, F54D5.9, F54E7.9, F55D12.1, F58F9.1, F59B10.2, famh-161, fbxa-51, fbxa-81, fbxb-100, fbxb-106, fbxb-18, fbxb-19, fbxb-45, fbxb-69, fbxb-70, fbxb-88, fbxc-15,
fbxc-20, fbxc-50, fkh-8, fmi-1, fsn-1, gasr-8, hcp-2, hel-1, hil-2, hil-3, his-24, his-60, hlh-14, hlh-3, hmg-1.2, hsp-1, hsp-110, hsp-16.48, htz-1, ife-1, ift-139, ift-20, ift-74, ift-81, ifta-1,
ifta-2, igcm-1, ilcr-2, inpp-4B, jbts-14, K02B12.2, K04B12.2, K04F10.2, K07C11.10, K11H12.7, knl-2, kola-3, lact-7, let-504, let-765, lntl-1, lron-11, lst-2, M01B12.4, M01D1.12, maph-9, mapk-15, mcm-4, metl-9, mis-12,
mix-1, mks-1, mks-2, mks-3, mks-5, mks-6, mksr-2, mls-2, mtm-5, mut-7, nape-2, nphp-1, nphp-4, npp-16, npp-26, nssp-75, nud-1, ola-1, olrn-1, oma-1, orc-1, osm-1, osm-12, osm-5, osm-6,
phac-1, phf-33, pros-1, prp-19, ptc-1, ptp-1, R01H2.8, R07E5.17, rab-10, rab-28, ral-1, rbm-39, rdl-1, rgs-9, rig-5, riok-1, rpb-3, rpi-2, rpn-11, rsa-1, rsa-2, rsp-1, rsp-2, sax-7, sea-2,
sgo-1, skr-16, skr-20, spd-5, src-2, sto-1, swsn-4, swsn-9, syd-9, T02E1.8, T02G5.3, T04D3.5, T09B4.2, T09B9.1, T24E12.1, T24E12.11, T24E12.13, T24E12.2, T28C12.6, T28D9.1, tag-342, tag-4, talp-3, tbb-1, tbb-4,
tbca-1, tbcb-1, tctn-1, tipn-1, tmem-107, tmem-17, tmem-189, tmem-231, top-2, trpa-1, ttc-5, ttx-1, unc-101, unc-119, unc-33, unc-39, unc-83, unc-84, vab-2, W04A8.3, wars-1, wdr-60, xbx-4, Y17D7B.10, Y17G9B.2,
Y34D9A.8, Y39E4B.10, Y39E4B.11, Y40B10A.9, Y45G5AM.7, Y49F6B.8, Y50C1A.2, Y53G8AM.7, Y54F10AR.1, Y54G9A.5, Y55D5A.1, Y56A3A.30, Y67H2A.10, Y75B8A.18, ZC13.2, ZC21.10, zen-4, zig-10, ZK1098.3, ZK682.7, ZK809.5, ZK813.5, ZK973.9, ztf-22

Structure: ABpraapappp
embryonic cell
Identifier: WBbt:0005862
Parent terms: is a embryonic cell
